Organism: Homo sapiens
Source: ChEA3 tissue library, cervix
Content: genes co-expressed with the factor in samples of this tissue

Co-expressed genes (300):
WDR36, CEP78, QTRT2, ANGEL2, NAA35, TYW5, ZRANB3, MCM8, DCUN1D4, DNM1L, ICE2, METTL8, SLC35F5, DDX52, CHUK, S100PBP, GDAP2, SENP5, U2SURP, RABGGTB, RBMX, GEN1, ZNF714, TAF1D, PM20D2,
SMCHD1, UTP15, ZFX, MIOS, CEP57, SIX4, ZC3H14, ZNF286A, NAA25, SMC6, IQCB1, ZYG11A, SLC60A2, STIL, MRPL42, CMTR2, PAPOLG, NOC3L, SLC25A36, RUFY2, TOR1AIP2, NUP43, PTBP2, CHD1, PANK3,
ZSCAN12, INTS2, PATJ, LCLAT1, MPHOSPH9, ATAD5, ZBTB25, DCAF16, BDP1, SHPRH, RP11-1070B7.3, PTPN4, AGTPBP1, BRWD1, ZNF148, NDUFAF7, UGGT2, CEPT1, MRS2, NSMCE4A, ATR, DNA2, CEP97, SCO1, UTP6,
ZNF451, GK5, ZNF326, ZMYM1, MTBP, DCAF13P3, CAND1, TRAPPC2, MLH3, TMEM67, BRCA2, CEP295, MTX3, FAM76B, RPAIN, ALG10B, PTCD3, NUP58, GTF2H2, GTF2H2C_2, EIF4A2, USP45, RP11-210N13.1, NHLRC2, CEP95,
ZNG1A, N4BP2L2, KNTC1, SENP6, ZNF252P, XPO4, SEPSECS, TBL1XR1, ZNF644, NEK4, REV1, NUP42, ARMC8, NUP107, PMS1, ZMYM2, ZNF181, NUP35, FAM135A, PRPF39, ODF2L, TAS2R50, SYDE2, CSPP1, SLC4A7,
CREBZF, AHCTF1, ATAD1, TEX10, RANBP2, RP11-30L15.4, POLQ, KCTD9P1, TTC14, DHX15, SRSF10, RP11-578F21.1, RIF1, PLEKHA1, ZBTB37, FANCM, USP33, RMP64, WDR75, RGPD8, PDZD8, WDR41, CEP57L1, GUF1, WDR35,
MRE11, AKAP5, SOCS4, BTAF1, SUZ12, TUBE1, PAWR, ZNF695, INTS6, ZGRF1, PUS7L, TENT2, BMPR1A, RPEP4, RP11-556O9.4, SCAI, MFN1, ATP5PBP1, ZNF678, NFXL1, PIAS2, HPS4, IMMP1LP1, EXOSC6, THAP12,
ZFAND1, CCT6A2P, TAS2R15P, DGKE, DCAF17, ARID2, YAF2, RP11-475E11.2, L2HGDH, CCNT2, SDHCP3, DICER1, RP11-107K17.2, SLC30A6, BRIP1, SNX5, CCP110, NOP56, CCNJP2, RP11-278C7.2, FAM185A, TUBGCP5, UBE3A, PHIP, RP11-477E3.2,
WDR43, TOGARAM1, HLCS, NAA16, HAUS3, UBA5, MFSD8, TMEM135, AGO3, TAS2R31, RP11-673D15.8, SINHCAF, DMTF1, AP1G1, SLMAP, ETF1P1, ZC3H11A, TLK2, MSH6, ZNF572, THOC1, WAPL, RGPD6, TRIM37, TRPM7,
RP3-408N23.4, RP11-437B10.1, GTPBP10, POLR2D, THAP5, MATR3, ETNK1, EED, SASS6, RLIG1, TAS2R64P, RP11-568G11.4, PCNX1, HSPA8P19, ECPAS, RPEP3, ANAPC10P1, EIF3FP1, KLHL11, COG3, BIRC6, PTCD2, RBM39, SELENOI, CACUL1,
MSL2, TOPBP1, GGNBP2, DNAJC10, TTC19, HELB, ASB3, SCAF11, ZNF558, CARF, VPS13A, KIAA0753, USP34, ATP6V0A2, RP11-797J4.1, ZNF107, SACS, ZZZ3, RP11-18B3.3, MMS22L, PIAS1, MAP3K2, ATM, GAPVD1, ZNF440,
NBEAL1, RP11-674I16.2, SUDS3, FBXL4, TBC1D32, PRPF40A, ZNF207, TAF4B, TMEM181, UHRF2, ZNF587, ZNF180, RANBP17, RP4-728D4.3, ZNF623, ZNF507, POTEI, GPHRB, CARNMT1, RP11-737O24.3, FANCB, SMARCE1P1, FBXW2, LRRC58, CCDC14

Transcription factor: ZNF639 (zinc finger protein 639)
